PD246469
Homo sapiens, Probes & Drugs

Targets (5):
- AMPC: biochemical pActivity 4.65
- NPC1 (NPC intracellular cholesterol transporter 1): biochemical pActivity 5.35
- SMN1 (survival of motor neuron 1, telomeric): biochemical pActivity 5.0
- TP53 (tumor protein p53): biochemical pActivity 4.7
- TSHR (thyroid stimulating hormone receptor): biochemical pActivity 4.4
